Organism: Caenorhabditis elegans
Source: WormBase anatomy annotations

Genes expressed here (1):
- lin-29 (C2H2-type domain-containing protein;Zinc finger transcription factor lin-29): WBPaper00003403

Structure: B.ppaa
post-embryonic cell of pedigree B.ppaa
Identifier: WBbt:0007075
Parent terms: is a apoptotic cell; is a post-embryonic cell
